# tRNA wobble guanine modification

Organism: Aspergillus nidulans FGSC A4
Source: Gene Ontology annotations
Aspect: biological process
Evidence codes: IEA electronic annotation

The process in which a guanine at position 34 of a tRNA is post-transcriptionally modified. The wobble nucleoside of the tRNA sequence  (position 34) corresponds to the first position of the anticodon.

Genes annotated directly (3):
- ANIA_08214 (tRNA-ribosyltransferase family protein): involved in, IEA
- ANIA_02451 (queuosine 5'-phosphate N-glycosylase/hydrolase): involved in, IEA
- ANIA_07028 (uncharacterized protein): involved in, IEA

Identifier: GO:0002099
Parent terms: is a tRNA wobble base modification
